Phenotype: common lymphoid progenitor
Species: Danio rerio
Database: ZFIN single-gene phenotypes, by affected structure or process
Description: An oligopotent progenitor cell committed to the lymphoid lineage.
Identifier: ZFA:0009023
Synonyms: CLP
Parent terms: is a anatomical entity; is a hematopoietic cell
Aspect: zebrafish anatomy

Genes whose perturbation gives this phenotype (3):
- atm (ATM serine/threonine kinase): (decreased amount) atm<zf3863/zf3863> (TU) ZDB-PUB-220226-4
- etv5a (ETS variant transcription factor 5a): (decreased amount) TU + MO5-etv5a + MO5-tp53 ZDB-PUB-131112-9; (decreased amount) TU + MO6-etv5a ZDB-PUB-131112-9; (decreased amount) TU + MO5-etv5a ZDB-PUB-131112-9
- etv6 (ETS variant transcription factor 6): (increased amount) WT + MO1-etv6 ZDB-PUB-141005-5; (increased amount) WT + MO2-etv6 ZDB-PUB-141005-5
